Organism: Homo sapiens
Source: ChEA3 tissue library, urinary
Content: genes co-expressed with the factor in samples of this tissue

Co-expressed genes (300):
RANBP1 RBMX RAD51AP1 NOP58 USP1 SMC3 CCDC43 TAF5 ZFR RABEP1 SLF1 BCLAF1 SUPT16H RIOK1 EIF1AX LRCH2 TIPIN HNRNPR GNL3 FBXO5 CETN3 CCAR1 SLU7 ZNF184 DKC1
COIL BLM MCM10 C18ORF21 RBBP7 TFAM CCDC117 RPL23A KIF2A ZUP1 PRPF40A SCML2 KPNB1 WRAP53 CKAP2 YTHDF2 KATNA1 KIF11 PPIL4 TTK FAF2 CENPU CCDC59 MSH6 DHFR
RNGTT HNRNPC SLC35F1 RPL5 NAA15 KIAA1586 SMARCA5 DDX20 TXLNG SUMO2P17 MTF2 SMC2 RNF8 SMC1A ZNF286A NCAPD3 RFC5 SIX1 NOC3L GMNN HSF2 NCAPH CCDC28A-AS1 EXO1 DEPDC1
SERBP1 CSTF3 IGF2BP1 CDC23 RPP30 DDX50 POLA1 ZNF689 SNRNP48 PAX3 ELOVL4 NOL11 EZH2 RPF2 NCAPG BARHL2 RNF138 HES5 SLIT2 NUP205 PARP1 PGBD1 RSL1D1 CDC25A TTC33
RPAP3 WDHD1 PRC1 TLE4 LTV1 SUMO2 MAD2L1 TGDS MCM3 LIN28B TMSB15B SLAIN1 METAP2 SMNDC1 CDC7 ZBED8L TMPO PM20D2 DDX46 FIGNL1 TAF2 DHX9 TOP2A KIF4A NKRF
GTPBP4 WAPL SLC35B4 WDR3 ZNF830 CDC6 RRM1 ABCE1 BRIX1 ZNF887P CHRNA3 SF3A3 PCGF6 H2AZ1 SKA2 PHF6 EFTUD2 LINC02693 DCLRE1A MCM6 RADX RP6-24A23.6 BUB1 NDC1 SSRP1
GLO1 ENAH RPRD1A LIN9 DPYSL5 SMG8 KRR1 HDAC2 POLR2B SNW1 ZBED8 PIBF1 DIS3 CDCA2 HBS1L HMGB2 MAB21L1 USP28 CLSPN PSMA4 CDC40 MCMBP CBLN1 CKAP5 RACK1
CENPQ KLHL23 TDG GEMIN5 POLR1B ABT1 SASS6 CHD8 RFC1 PPM1E NUP133 TMEM237 RFC3 UTP14A SUV39H2 COPS3 FANCI TOPBP1 GREB1L VRK1 LBR HMGXB4 LMNB1 PRIM1 KCNB2
ISL1 EIF3A NVL TCERG1 DTL ZNF280B RRP1B MID1 CHD1 RIOK2 MPP2 METTL2A XRCC6 NKAPD1 MASTL SRPK1 ZBTB24 ARHGAP19 INTS13 SPRTN BRCC3 SUZ12 PPAT NONO TMEM170B
MCM2 TIMM8A TARS2 SYNCRIP HAND1 NUSAP1 CBX1 SKIC3 POU4F1 MTNAP1 TOP3A HEATR6 CEP83 MZT1 BAZ1B C1QBP ERCC6L CCDC77 CTD-2554C21.1 PAICS POLR3A CCDC138 HSPA4 SRSF7 PPP2R3C
YBX1 KIF3A SRSF3 RPF1 NT5C3B AMOT USP39 NOLC1 TLK2 GNL2 TRIM9 RBM27 MIS12 RAN TARS1 IREB2 PCDH19 WBP11 AGGF1 PHAX TMEM74 SNRPD3 VTA1 CCP110 CHEK1
UBA2 TSR1 CCT4 ANP32A RFC2 ZNF324B LRRC40 HOXD12 CDK1 MCM4 CHAF1A BIRC5 KIF15 XPO5 TCP1 CDC25C TAF4B YARS2 SRSF12 NUP62CL SNRPC KIFBP SSB RP11-178C3.8 MAK16

Transcription factor: CDC5L (cell division cycle 5 like)
